Organism: Rattus norvegicus
Source: Gene Ontology annotations
Aspect: molecular function
Evidence codes: IPI physical interaction

Genes annotated directly (1):
- Cdipt (CDP-diacylglycerol--inositol 3-phosphatidyltransferase): enables, IPI with inositol PMID:7998949

Further genes annotated to more specific terms (82):
- Adap1 (ArfGAP with dual PH domains 1)
- Adap2 (ArfGAP with dual PH domains 2)
- Adh4
- Adh7
- Anxa6 (annexin A6)
- Apoa1 (apolipoprotein A1)
- Apoa2 (apolipoprotein A2)
- Apod (apolipoprotein D)
- Astn2 (astrotactin 2)
- Cd81 (Cd81 molecule)
- Crp (C-reactive protein)
- Cyp2w1 (cytochrome P450, family 2, subfamily w, polypeptide 1)
- Cyth2 (cytohesin 2)
- Erlin1 (ER lipid raft associated 1)
- Fabp1 (fatty acid binding protein 1)
- Gle1 (GLE1 RNA export mediator)
- Gle1l1 (GLE1 RNA export mediator like 1)
- Gpr155 (G protein-coupled receptor 155)
- Gramd1a (GRAM domain containing 1A)
- Gramd1b (GRAM domain containing 1B)
- Gramd1c (GRAM domain containing 1C)
- Itpr1 (inositol 1,4,5-trisphosphate receptor, type 1)
- Itpr2 (inositol 1,4,5-trisphosphate receptor, type 2)
- Itpr3 (inositol 1,4,5-trisphosphate receptor, type 3)
- Lrat (lecithin retinol acyltransferase)
- Minar2 (membrane integral NOTCH2 associated receptor 2)
- Mtor (mechanistic target of rapamycin kinase)
- Nfe2l1 (NFE2 like bZIP transcription factor 1)
- Ninj2 (ninjurin 2)
- Npc1 (NPC intracellular cholesterol transporter 1)
- Npc1l1 (NPC1 like intracellular cholesterol transporter 1)
- Npc2 (NPC intracellular cholesterol transporter 2)
- Osbp2 (oxysterol binding protein 2)
- Osbpl10 (oxysterol binding protein-like 10)
- Osbpl1a (oxysterol binding protein-like 1A)
- Osbpl2 (oxysterol binding protein-like 2)
- Osbpl3 (oxysterol binding protein-like 3)
- Osbpl5 (oxysterol binding protein-like 5)
- Osbpl7 (oxysterol binding protein-like 7)
- Osbpl8 (oxysterol binding protein-like 8)
- Plcd1 (phospholipase C, delta 1)
- Plcl2 (phospholipase C-like 2)
- Pmp2 (peripheral myelin protein 2)
- Prkce (protein kinase C, epsilon)
- Prom2 (prominin 2)
- Ptch1 (patched 1)
- Rbp1 (retinol binding protein 1)
- Rbp2 (retinol binding protein 2)
- Rbp3 (retinol binding protein 3)
- Rbp4 (retinol binding protein 4)
- Rph3a (rabphilin 3A)
- Scarb2 (scavenger receptor class B, member 2)
- Scp2 (sterol carrier protein 2)
- Sidt1 (SID1 transmembrane family, member 1)
- Slc38a9 (solute carrier family 38, member 9)
- Smo (smoothened, frizzled class receptor)
- Snap91 (synaptosome associated protein 91)
- Soat1 (sterol O-acyltransferase 1)
- Soat2 (sterol O-acyltransferase 2)
- Star (steroidogenic acute regulatory protein)
- Stard3 (StAR-related lipid transfer domain containing 3)
- Stard3nl (STARD3 N-terminal like)
- Stard4 (StAR-related lipid transfer domain containing 4)
- Stard5 (StAR-related lipid transfer domain containing 5)
- Sting1 (stimulator of interferon response cGAMP interactor 1)
- Sult2b1 (sulfotransferase family 2B member 1)
- Syp (synaptophysin)
- Syt2 (synaptotagmin 2)
- Tmem97 (transmembrane protein 97)
- Tpk1 (thiamin pyrophosphokinase 1)
- Trpc1 (transient receptor potential cation channel, subfamily C, member 1)
- Trpc2 (transient receptor potential cation channel subfamily C member 2)
- Trpc3 (transient receptor potential cation channel, subfamily C, member 3)
- Trpc4 (transient receptor potential cation channel, subfamily C, member 4)
- Trpc5 (transient receptor potential cation channel, subfamily C, member 5)
- Trpc6 (transient receptor potential cation channel, subfamily C, member 6)
- Trpc7 (transient receptor potential cation channel, subfamily C, member 7)
- Tspo2 (translocator protein 2)
- Vdac1 (voltage-dependent anion channel 1)
- Vdac2 (voltage-dependent anion channel 2)
- Xndc1n (XRCC1 N-terminal domain containing 1, N-terminal like)
- Xpr1 (xenotropic and polytropic retrovirus receptor 1)

GO term: alcohol binding
Binding to an alcohol, any of a class of alkyl compounds containing a hydroxyl group.
Identifier: GO:0043178
Parent terms: is a small molecule binding
Child terms with annotated genes: inositol hexakisphosphate binding (6); cholesterol binding (48); retinol binding (8); thiamine binding (1); ethanol binding (2); inositol 1,3,4,5 tetrakisphosphate binding (5); inositol 1,4,5 trisphosphate binding (15)
